# cellular response to gonadotropin-releasing hormone (GO:0097211)

Organism: Mus musculus
Source: miEAA, GO Annotations indirect mature

microRNAs (3):
mmu-miR-124-3p, mmu-miR-1a-3p, mmu-miR-324-3p
